Organism: Homo sapiens
Source: Human Phenotype Ontology gene annotations

Genes with this phenotype in their diseases (39):
- ALX3 (ALX homeobox 3): frontorhiny (OMIM:136760)
- CDON (cell adhesion associated, oncogene regulated): Semilobar holoprosencephaly (ORPHA:220386, frequent); Midline interhemispheric variant of holoprosencephaly (ORPHA:93926, frequent); Lobar holoprosencephaly (ORPHA:93924, frequent); 1 more
- CILK1 (ciliogenesis associated kinase 1): endocrine-cerebro-osteodysplasia syndrome (OMIM:612651, 4/6)
- CRIPTO (cripto, EGF-CFC family member): Semilobar holoprosencephaly (ORPHA:220386, frequent); Midline interhemispheric variant of holoprosencephaly (ORPHA:93926, frequent); Lobar holoprosencephaly (ORPHA:93924, frequent); 1 more
- DDX59 (DEAD-box helicase 59): Orofaciodigital syndrome type 5 (ORPHA:2919, very frequent); orofaciodigital syndrome V (OMIM:174300)
- DISP1 (dispatched RND transporter family member 1): Semilobar holoprosencephaly (ORPHA:220386, frequent); Midline interhemispheric variant of holoprosencephaly (ORPHA:93926, frequent); Lobar holoprosencephaly (ORPHA:93924, frequent); 1 more
- DLL1 (delta like canonical Notch ligand 1): Semilobar holoprosencephaly (ORPHA:220386, frequent); Midline interhemispheric variant of holoprosencephaly (ORPHA:93926, frequent); Lobar holoprosencephaly (ORPHA:93924, frequent); 1 more
- DYNC2LI1 (dynein cytoplasmic 2 light intermediate chain 1): short-rib thoracic dysplasia 15 with polydactyly (OMIM:617088, 2/3)
- EPG5 (ectopic P-granules 5 autophagy tethering factor): Vici syndrome (OMIM:242840, 4/27)
- FGF8 (fibroblast growth factor 8): Semilobar holoprosencephaly (ORPHA:220386, frequent); Midline interhemispheric variant of holoprosencephaly (ORPHA:93926, frequent); Lobar holoprosencephaly (ORPHA:93924, frequent); 1 more
- FGFR1 (fibroblast growth factor receptor 1): Semilobar holoprosencephaly (ORPHA:220386, frequent); Hartsfield-Bixler-Demyer syndrome (OMIM:615465, 1/7); Lobar holoprosencephaly (ORPHA:93924, frequent)
- FOXH1 (forkhead box H1): Semilobar holoprosencephaly (ORPHA:220386, frequent); Midline interhemispheric variant of holoprosencephaly (ORPHA:93926, frequent); Lobar holoprosencephaly (ORPHA:93924, frequent); 1 more
- GAS1 (growth arrest specific 1): Semilobar holoprosencephaly (ORPHA:220386, frequent); Midline interhemispheric variant of holoprosencephaly (ORPHA:93926, frequent); Lobar holoprosencephaly (ORPHA:93924, frequent); 1 more
- GJA1 (gap junction protein alpha 1): Oculodentodigital dysplasia (ORPHA:2710, frequent)
- GLI2 (GLI family zinc finger 2): Semilobar holoprosencephaly (ORPHA:220386, frequent); Midline interhemispheric variant of holoprosencephaly (ORPHA:93926, frequent); Lobar holoprosencephaly (ORPHA:93924, frequent); 1 more
- HYLS1 (HYLS1 centriolar and ciliogenesis associated): hydrolethalus syndrome 1 (OMIM:236680)
- INTU (inturned planar cell polarity protein): orofaciodigital syndrome 17 (OMIM:617926, 1/1)
- KDM6A (lysine demethylase 6A): Kabuki syndrome 1 (OMIM:147920, 1/2)
- KMT2D (lysine methyltransferase 2D): Kabuki syndrome 1 (OMIM:147920, 1/2)
- NEK1 (NIMA related kinase 1): short-rib thoracic dysplasia 6 with or without polydactyly (OMIM:263520); orofaciodigital syndrome II (OMIM:252100, frequent); Orofaciodigital syndrome type 2 (ORPHA:2751, frequent)
- NODAL (nodal growth differentiation factor): Semilobar holoprosencephaly (ORPHA:220386, frequent); Midline interhemispheric variant of holoprosencephaly (ORPHA:93926, frequent); Lobar holoprosencephaly (ORPHA:93924, frequent); 1 more
- NUAK2 (NUAK family kinase 2): anencephaly 2 (OMIM:619452, 1/2)
- OFD1 (OFD1 centriole and centriolar satellite protein): orofaciodigital syndrome I (OMIM:311200); Orofaciodigital syndrome type 1 (ORPHA:2750, very frequent)
- PIGN (phosphatidylinositol glycan anchor biosynthesis class N): Fryns syndrome (ORPHA:2059, frequent)
- PLCH1 (phospholipase C eta 1): holoprosencephaly 14 (OMIM:619895, 1/4); Alobar holoprosencephaly (ORPHA:93925, frequent)
- PTCH1 (patched 1): holoprosencephaly 7 (OMIM:610828, 3/12); Semilobar holoprosencephaly (ORPHA:220386, frequent); Midline interhemispheric variant of holoprosencephaly (ORPHA:93926, frequent); 2 more
- RIPK4 (receptor interacting serine/threonine kinase 4): Bartsocas-Papas syndrome (ORPHA:1234, very frequent)
- SHH (sonic hedgehog signaling molecule): Semilobar holoprosencephaly (ORPHA:220386, frequent); Midline interhemispheric variant of holoprosencephaly (ORPHA:93926, frequent); Lobar holoprosencephaly (ORPHA:93924, frequent); 1 more
- SIX3 (SIX homeobox 3): Semilobar holoprosencephaly (ORPHA:220386, frequent); holoprosencephaly 2 (OMIM:157170); Midline interhemispheric variant of holoprosencephaly (ORPHA:93926, frequent); 2 more
- SMC1A (structural maintenance of chromosomes 1A): Semilobar holoprosencephaly (ORPHA:220386, frequent)
- SMO (smoothened, frizzled class receptor): congenital hypothalamic hamartoma syndrome (OMIM:241800)
- STAG2 (STAG2 cohesin complex component): Holoprosencephaly 13, X-linked (OMIM:301043, 1/12); Semilobar holoprosencephaly (ORPHA:220386, frequent); Alobar holoprosencephaly (ORPHA:93925, frequent)
- STIL (STIL centriolar assembly protein): Semilobar holoprosencephaly (ORPHA:220386, frequent); Midline interhemispheric variant of holoprosencephaly (ORPHA:93926, frequent); Lobar holoprosencephaly (ORPHA:93924, frequent); 1 more
- TBC1D32 (TBC1 domain family member 32): orofaciodigital syndrome IX (OMIM:258865)
- TCTN3 (tectonic family member 3): Orofaciodigital syndrome type 4 (ORPHA:2753, very frequent)
- TGIF1 (TGFB induced factor homeobox 1): Semilobar holoprosencephaly (ORPHA:220386, frequent); holoprosencephaly 4 (OMIM:142946, 2/2); Midline interhemispheric variant of holoprosencephaly (ORPHA:93926, frequent); 2 more
- ZIC2 (Zic family zinc finger 2): Semilobar holoprosencephaly (ORPHA:220386, frequent); Midline interhemispheric variant of holoprosencephaly (ORPHA:93926, frequent); Lobar holoprosencephaly (ORPHA:93924, frequent); 1 more
- ZRSR2 (zinc finger CCCH-type, RNA binding motif and serine/arginine rich 2): orofaciodigital syndrome 21 (OMIM:301132, 2/8)
- ZSWIM6 (zinc finger SWIM-type containing 6): Acromelic frontonasal dysplasia (ORPHA:1827, frequent)

Further genes annotated to more specific terms (3):
- H4C3 (H4 clustered histone 3)
- POLR1A (RNA polymerase I subunit A)
- WLS (Wnt ligand secretion mediator)

Phenotype: Median cleft upper lip
A type of cleft lip presenting as a midline (median) gap in the upper lip.
Identifier: HP:0000161
Synonyms: Central cleft upper lip; Midline cleft lip
Parent terms: is a Cleft upper lip
Child terms with annotated genes: Median pseudocleft lip (3)
